clathrin coat disassembly
Saccharomyces cerevisiae S288C, Gene Ontology annotations

The disaggregation of a clathrin coat into its constituent components; results in stripping or removing the clathrin coat from clathrin-coated vesicles (CCV) before fusing with their targets. CVVs transport cargo from plasma membrane and trans-Golgi to the endosomal system.

Identifier: GO:0072318
Synonyms: clathrin-coat disassembly; clathrin-coat uncoating; clathrin-coated vesicle uncoating
Parent terms: is a vesicle uncoating; part of clathrin-dependent endocytosis
Aspect: biological process
Evidence codes: IBA biological aspect of ancestor; IDA direct assay; IMP mutant phenotype

Genes annotated directly (2):
- SWA2 (auxilin-like protein SWA2): involved in, IMP PMID:11146663; IDA PMID:23913685; IBA
- SSA1 (Hsp70 family ATPase SSA1): involved in, IDA PMID:23913685
